Organism: Schizosaccharomyces pombe
Source: PomBase single-locus phenotype annotations

Genes whose perturbation gives this phenotype (10):
- abc1 (ABC transmembrane transporter Abc1/Ybt1): abc1delta (deletion, cell growth assay) PMID:21340088
- abc2 (ATP-binding cassette glutathione S-conjugate transporter Abc2): abc2delta (deletion, cell growth assay) PMID:21340088
- abc3 (multi drug resistance-associated protein abc3): abc3delta (deletion, cell growth assay) PMID:21340088
- abc4 (vacuolar phytochelatin and glutathione S-conjugate ABC family transmembrane transporter Abc4): abc4delta (deletion, cell growth assay) PMID:21340088
- atm1 (ABC family Fe transporter Atm1): atm1delta (deletion, cell growth assay) PMID:21340088
- hmt1 (vacuolar phytochelatin and glutathione S-conjugate ABC family transmembrane transporter Hmt1): hmt1delta (deletion, cell growth assay) PMID:21340088
- mam1 (M-factor transmembrane transporter Mam1): mam1delta (deletion, cell growth assay) PMID:21340088
- mdl1 (peptide-transporting ATPase): mdl1delta (deletion, cell growth assay) PMID:21340088
- pdr1 (ABC transmembrane transporter Pdr1): pdr1delta (deletion, cell growth assay) PMID:21340088
- pmd1 (leptomycin transmembrane transporter Pmd1): pmd1delta (deletion, cell growth assay) PMID:21340088

Phenotype: normal growth on MTT
A phenotype in which vegetative cell population growth is normal (i.e. indistinguishable from wild type) in a medium containing MTT (3-(4,5-dimethylthiazol-2-yl)-2,5-diphenyltetrazolium bromide).
Identifier: FYPO:0003851
Synonyms: normal cell population growth in presence of MTT; normal cell population growth on MTT; normal growth on 3-(4,5-dimethylthiazol-2-yl)-2,5-diphenyltetrazolium bromide; normal vegetative cell population growth on MTT
Parent terms: is a normal vegetative cell population growth
